Organism: Homo sapiens
Source: MSigDB 2026.2.Hs, Human Phenotype Ontology

Members (19):
BRAF, CASP8, CYP2A6, EGFR, ERBB2, ERCC6, FASLG, IRF1, KRAS, MAP3K8, MUC5B, PIK3CA, PPP2R1B, PRKN, SFTPA2, SFTPC, SLC67A1, TERC, TERT

Set: HP_ALVEOLAR_CELL_CARCINOMA
Alveolar cell carcinoma. Adenocarcinoma of the Bronchus. [https://orcid.org/0000-0002-0736-9199]
Exact source: HP:0006519
